Prostate cells, Prostate
Homo sapiens, singleCellBase

Subtypes: Prostate scgb1a1+ cells
Papers: A Cellular Anatomy of the Normal Adult Human Prostate and Prostatic Urethra
Tissue: Prostate

Markers, PMID 30566875 (2):
- SCGB1A1 (secretoglobin family 1A member 1)
- KRT13 (keratin 13)
